Organism: Homo sapiens
Source: Enrichr library BioPlex 2017
Set type: proteins that physically interact with the named protein or belong to its complex
Resource: http://bioplex.hms.harvard.edu/

Genes (25):
- AKAP17A (A-kinase anchoring protein 17A)
- CAMKV (CaM kinase like vesicle associated)
- CLK3 (CDC like kinase 3)
- DDX41 (DEAD-box helicase 41)
- DENND2D (DENN domain containing 2D)
- EDA (ectodysplasin A)
- ELAVL2 (ELAV like RNA binding protein 2)
- EPB41L2 (erythrocyte membrane protein band 4.1 like 2)
- FAM9A (family with sequence similarity 9 member A)
- LUC7L (LUC7 like)
- LUC7L2 (LUC7 like 2, pre-mRNA splicing factor)
- MDK (midkine)
- NKAP (NFKB activating protein)
- NKAPD1 (NKAP domain containing 1)
- PES1 (pescadillo ribosomal biogenesis factor 1)
- PIP4K2A (phosphatidylinositol-5-phosphate 4-kinase type 2 alpha)
- PNN (pinin, desmosome associated protein)
- RSBN1L (round spermatid basic protein 1 like)
- SNIP1 (Smad nuclear interacting protein 1)
- SNRNP70 (small nuclear ribonucleoprotein U1 subunit 70)
- SREK1IP1 (SREK1 interacting protein 1)
- TRA2A (transformer 2 alpha homolog)
- XAGE1A (X antigen family member 1A)
- ZC3H18 (zinc finger CCCH-type containing 18)
- ZCCHC17 (zinc finger CCHC-type containing 17)

Gene set: SRRM2
